Organism: Bos taurus
Source: Gene Ontology annotations
Aspect: biological process
Evidence codes: IBA biological aspect of ancestor; IEA electronic annotation; ISS sequence or structural similarity

Genes annotated directly (10):
- TRIM28 (tripartite motif containing 28): involved in, IBA; IEA
- SUMO1 (small ubiquitin like modifier 1): involved in, ISS; IBA
- LOC101906855 (small ubiquitin-related modifier 1-like): involved in, ISS; IBA
- SUMO3 (small ubiquitin like modifier 3): involved in, ISS; IBA; IEA
- RANBP2 (RAN binding protein 2): involved in, IEA; ISS
- A0A3Q1M9G8: involved in, IBA; IEA
- NSMCE2 (NSE2 (MMS21) homolog, SMC5-SMC6 complex SUMO ligase): involved in, IEA; IBA
- SAE1 (SUMO1 activating enzyme subunit 1): involved in, ISS; IBA; IEA
- SUMO2 (small ubiquitin like modifier 2): involved in, ISS; IBA
- A0A3Q1LUL4: involved in, IBA; IEA

Genes annotated directly: involved in, IEA (12):
PIAS1, IFIH1, PIAS3, TRPM4, UBE2I, TRIM38, EGR2, ZNF451, UBA2, PIAS2, TOPORS, PIAS4

Genes annotated directly: involved in, IBA (5):
- ZMIZ2 (zinc finger MIZ-type containing 2)
- CBX4 (chromobox 4)
- ZMIZ1 (zinc finger MIZ-type containing 1)
- LOC112445052 (small ubiquitin-related modifier 2-like)
- A0A3Q1M2W5

GO term: protein sumoylation
The process in which a SUMO protein (small ubiquitin-related modifier) is conjugated to a target protein via an isopeptide bond between the carboxy-terminus of SUMO with an epsilon-amino group of a lysine residue of the target protein.
Identifier: GO:0016925
Synonyms: protein sumolation; small ubiquitin-related protein 1 conjugation; SUMO-protein conjugation; sumoylation
Parent terms: is a peptidyl-lysine modification; is a protein modification by small protein conjugation
